Organism: Drosophila melanogaster
Source: Gene Ontology annotations
Aspect: molecular function
Evidence codes: IBA biological aspect of ancestor; ISS sequence or structural similarity

Genes annotated directly (1):
- CG10184 (uncharacterized protein): enables, ISS; IBA

GO term: L-allo-threonine aldolase activity
Catalysis of the reaction: L-allo-threonine = glycine + acetaldehyde.
Identifier: GO:0008732
Synonyms: L-allo-threonine acetaldehyde-lyase activity
Parent terms: is a threonine aldolase activity
